# cytokine receptor binding

Organism: Bos taurus
Source: Gene Ontology annotations
Aspect: molecular function
Evidence codes: IBA biological aspect of ancestor; IEA electronic annotation

Binding to a cytokine receptor.

Genes annotated directly (1):
- IL12B (interleukin 12B): contributes to, IEA

Genes annotated directly: enables, IEA (42):
A0A3Q1LPD3, A0A7R8GV28, A0AAA9T415, IFN-TAU, IFN-tau-c1, IFNAA, IFNAB, IFNAC, IFNAD, IFNAG, IFNAH, IFNB1, IFNB2, IFNB3, IFNE, IFNK, IFNT2, IFNT3, IFNW1, IL13, IL15, IL21, IL4, IL7, IL9,
INFAF, LOC100298530, LOC112441471, LOC112445660, LOC112447878, LOC132345931, LOC523244, LOC523509, LOC525550, LOC617556, LOC618947, LOC781778, LOC781948, LOC783912, LOC784525, MYD88, P07348

Genes annotated directly: enables, IBA (4):
CISH, SOCS1, SOCS2, SOCS3

Further genes annotated to more specific terms (190):
IL6ST SPRED2 PDCL3 TGFBRAP1 TLR9 CXCL3 CXCL9 DEFB7 SYK IRAK4 IL6 IL1A PPBP CSF3 TNFSF8 SIVA1 DEFB3 SH2B3 JAK1 TFF2 IL18 RASL11B LRG1 A0A3Q1M0J5 SMAD7
IL6R CXCL8 IL37 EPO IL38 IL34 TAP IL3 CCL2 CCL14 TIMM50 CRLF1 P80343 CXCL10 TRAF1 TGFB1 CCL21 CCL26 PIR A0A3Q1ME63 CCL3 LTB DEFB10 CCL25 AMH
PRP4 IL12RB1 TRIP6 XCL2 TNFSF9 IL36G NTF3 LIF XCL1 IL20 TRAF2 LOC100296670 CCL27 TNFSF18 DEFB5 CCDC88A TRAF6 CCL17 TNFSF15 IL11 JAK3 TGFB3 SPRED1 FADD TRAF3
LOC112444619 CCL11 PRP3 VEGFA VEGFC CCRL2 LOC112444617 DEFB1 TRAF5 TGFBR3 CXCL17 CSH2 LOC504773 MSMP CADM4 IL36B CX3CL1 SMAD2 CDH5 CCL1 CNTF S100A14 CXCL12 TNFSF14 GRB2
A0AAF6YUG4 DEFB4A CD70 GREM1 A0A3Q1LIK8 CCL24 PYCARD EDA RIPK1 TYK2 IL23R LAP FASLG LOC508666 CXCL2 IL36A CXCL11 CCL5 O18815 CXCL5 CCL28 NARS1 DEFB12 PF4 GRO1
IL36RN LEFTY1 KITLG CXCL13 TNFSF4 GH1 DEFB2 NOL3 ADAM17 CCL4 CCL16 CCL22 JAK2 TNFSF12 PLCG1 LIFR PRP2 G3MXI5 ENG DEFB13 PGF CCL8 EBD LOC132344086 TNFSF10
TNFSF13 TNFSF11 CD40LG TGFB2 LEFTY2 IL1RN IL12A TNF CSF2 CCL19 SDCBP PRL LOC616364 EFNA5 CXCL16 CNIH4 IL1B LOC112442293 IL23A RHEX CCL20 IL2 PRP1 A0A3Q1M914 OSM
VEGFB LTA IL27 LOC789175 IFNG TNFSF13B CXCL14 DEFB6 GPR15LG FRS2 CX3CR1 SMAD3 A0AAA9S2L4 IL5 LOC100297044

Identifier: GO:0005126
Synonyms: hematopoietin/interferon-class (D200-domain) cytokine receptor binding
Parent terms: is a signaling receptor binding
Child terms with annotated genes: ciliary neurotrophic factor receptor binding (5); erythropoietin receptor binding (2); granulocyte macrophage colony-stimulating factor receptor binding (1); granulocyte colony-stimulating factor receptor binding (1); growth hormone receptor binding (5); type I interferon receptor binding (28); type II interferon receptor binding (1); interleukin-2 receptor binding (3); interleukin-3 receptor binding (1); interleukin-4 receptor binding (1); interleukin-5 receptor binding (2); interleukin-6 receptor binding (6); interleukin-7 receptor binding (1); interleukin-9 receptor binding (1); interleukin-11 receptor binding (1); interleukin-12 receptor binding (5); interleukin-13 receptor binding (1); leukemia inhibitory factor receptor binding (1); oncostatin-M receptor binding (1); prolactin receptor binding (6); interleukin-1 receptor binding (12); interleukin-1 receptor antagonist activity (1); macrophage colony-stimulating factor receptor binding (1); transforming growth factor beta receptor binding (14); neurotrophin receptor binding (5); vascular endothelial growth factor receptor binding (10); stem cell factor receptor binding (4); interleukin-15 receptor binding (1); tumor necrosis factor receptor superfamily binding (27); chemokine receptor binding (77); interleukin-18 receptor binding (1); interleukin-20 receptor binding (1); interleukin-22 receptor binding (1); interleukin-23 receptor binding (2); interleukin-27 receptor binding (1)
